Gene list: PDE4B
Species: Homo sapiens
Database: Harmonizome dataset Pathway Commons Protein-Protein Interactions
Description: phosphodiesterase 4B, cAMP-specific. This gene is a member of the type IV, cyclic AMP (cAMP)-specific, cyclic nucleotide phosphodiesterase (PDE) family. The encoded protein regulates the cellular concentrations of cyclic nucleotides and thereby play a role in signal transduction. Altered activity of this protein has been associated with schizophrenia and bipolar affective disorder. Alternative splicing and the use of alternative promoters results in multiple transcript variants encoding different isoforms. [provided by RefSeq, Jul 2014] (NCBI Entrez Gene Database, 5142)
Link: http://www.ncbi.nlm.nih.gov/gene/5142
Set type: interacting protein
Association: protein-protein associations from low-throughput or high-throughput protein-protein interaction data
Measurement: association by data aggregation

Genes (159):
CLU, PLAG1, APOE, ADRA1B, DDB1, APOC3, OR2T6, KRT14, SGO2, DICER1, SMPDL3A, KIAA0232, GJC2, PCED1B, MYLK3, KRT10, AP1M1, APOC1, IGHG2, NCOA3, LDB3, NLRC4, CABLES1, SERTAD3, OR8D2,
DMD, ITIH1, F7, GABBR1, TRAPPC11, PEG3, CNOT1, APOA1, THRAP3, PLA2G4F, PDZRN4, ERVK-10, KRT6B, HPX, SPAST, SLC9A8, TLN2, ALB, RLF, SACK1C, SLA2, PAFAH1B1, PF4V1, PPP1R1B, ZNF292,
CFB, ST13, SERPING1, CNMD, TIAM1, TSC22D1, SCAF1, LAT, FN1, TTR, PRKACG, PPBP, MACF1, AHSG, RCBTB2, PRSS3, DCD, HBA2, NLRP1, SPEF2, AGA, DISC1, KRT6A, SETX, AMPD3,
QTRT2, CDCP1, IGDCC4, CDC45, OBSL1, SPATA31A7, TXNDC2, NPHS1, RRP1B, CAMTA1, APOA2, TTN, MYL4, GRAP2, MAPK1, KRT13, SORBS3, MIA2, ITGB5, PTPN5, SH3BP5, PHC3, ABCA6, CACNA1I, APOC2,
RANBP3, FGA, CEP44, KRT16, CFH, PALB2, MOCOS, SAFB2, KRT9, GSN, GFAP, ROBO3, IGHG1, KRT5, EXOC6, RANBP2, CHKB, HP, CST3, GCN1, UBC, PCDH1, CFD, DGKG, ZNF232,
C1QA, TAF1, OR3A2, ATM, RESF1, DNTT, ITGA2, FAM169A, TNS3, F2, KRT1, GARIN5B, QDPR, TTPAL, SCN5A, CP, KLK3, PRKACB, CLCA2, DERL1, JARID2, IGKC, PRKACA, AP4E1, KCNMA1,
APOA4, MAGEA11, RYR2, SACS, SLC1A5, SLC25A13, C1QC, CRB1, CROT
